# high-affinity ferrous iron transmembrane transporter activity

Organism: Candidozyma auris
Source: Gene Ontology annotations
Aspect: molecular function
Evidence codes: IEA electronic annotation

Enables the transfer of ferrous iron (Fe(II) or Fe2+) ions from one side of a membrane to the other. In high-affinity transport the transporter is able to bind the solute even if it is only present at very low concentrations.

Genes annotated directly (1):
- B9J08_002108: enables, IEA

Identifier: GO:0061840
Synonyms: high affinity ferrous uptake transmembrane transporter activity; high-affinity ferrous iron uptake transmembrane transporter activity
Parent terms: is a ferrous iron transmembrane transporter activity
